Organism: Macaca mulatta
Source: Gene Ontology annotations
Aspect: molecular function
Evidence codes: IBA biological aspect of ancestor; IEA electronic annotation

Genes annotated directly (3):
- HOPX (HOP homeobox): enables, IBA
- MAPK8 (mitogen-activated protein kinase 8): enables, IEA
- TP53 (tumor protein p53): enables, IEA

Further genes annotated to more specific terms (1):
- UCN (urocortin)

GO term: histone deacetylase regulator activity
Binds to and modulates the activity of histone deacetylase.
Identifier: GO:0035033
Parent terms: is a enzyme regulator activity
Child terms with annotated genes: histone deacetylase inhibitor activity (1)
